Organism: Mus musculus
Source: miEAA, miRTarBase mature

microRNAs (2):
- mmu-miR-24-2-5p
- mmu-miR-24-3p

microRNA set: Trib3
